# H0R(WBbt:0004777)

Organism: Caenorhabditis elegans
Source: WormEnrichr library Anatomic Associations WormBase 2018
Set type: genes associated with an anatomical structure

Genes (9):
nhr-168, lon-3, ceh-16, cdh-3, hbl-1, peb-1, lin-22, rnt-1, egl-18
